Organism: Homo sapiens
Source: DisGeNET, all sources
Class: Disease or Syndrome

Score 0.3 or more (1):
- APC (APC regulator of Wnt signaling pathway)

Score below 0.1, mostly text-mined (28):
CTNNB1, FAP, CD44, CEACAM5, CEACAM3, CEACAM7, DPEP1, ERG, G6PD, GCK, LEP, CD46, MLH1, SERPINE1, PKHD1, PRKAA1, PRKAA2, PRKAB1, PSG2, PTCH1, RBP4, SLC12A3, SMARCB1, XPA, KIF3A,
MAPRE1, PDXP, LOC108004545

Disease: Gardner Syndrome
UMLS: C0017097
